Organism: Gallus gallus
Source: Gene Ontology annotations
Aspect: biological process
Evidence codes: IEA electronic annotation

Genes annotated directly (1):
- GLTSCR2 (glioma tumor suppressor candidate region gene 2): involved in, IEA

GO term: protein localization to nucleoplasm
A process in which a protein is transported to, or maintained in, a location within the nucleoplasm.
Identifier: GO:1990173
Synonyms: protein localisation to nucleoplasm
Parent terms: is a protein localization to nucleus
